Organism: Homo sapiens
Source: MSigDB 2026.2.Hs, GO biological process

Members (56):
ABCA1 ABCA4 ABCA7 ABCB1 ABCB4 ABCC1 ANO3 ANO4 ANO5 ANO6 ANO7 ANO9 ATG9A ATG9B ATP10A ATP10B ATP10D ATP11A ATP11B ATP11C ATP8A1 ATP8A2 ATP8B1 ATP8B2 ATP8B3
ATP8B4 ATP9A ATP9B CDC50A CDC50B CLPTM1L FASLG MFSD2A P2RX7 PLSCR1 PLSCR2 PLSCR3 PLSCR4 PLSCR5 SERINC2 SERINC3 SERINC5 SLC66A2 STXBP1 SYT1 TMEM41B TMEM63B TRPC5 VDAC2 VMP1
XKR4 XKR6 XKR7 XKR8 XKR9 XRCC4

Set: GOBP_PHOSPHOLIPID_TRANSLOCATION
phospholipid translocation
Exact source: GO:0045332
